Transcription factor: Zfp605 (zinc finger protein 605)
Species: Mus musculus
Database: DoRothEA, low-confidence levels D and E
Confidence scale: A (highest, curated) to E (lowest, predicted from motifs or co-expression)

Confidence E, positive mode of regulation (174):
0610030E20Rik, 1700102P08Rik, 3110040N11Rik, Abcc10, Alg10, Atm, Atxn3, Bivm, C330018D20Rik, Caps2, Ccdc14, Cdk13, Cep43, Cfap44, Clhc1, Cops7b, Crygs, Cyp4v3, Dcaf17, Ddx17, Dffb, Dmtf1, Dmtf1l, Dnaaf10, Dnajc9,
Dusp19, Echdc2, Efhc1, Egfl8, Elmod3, Endov, Epm2aip1, Ercc5, Fam111a, Fam120c, Fam227a, Fan1, Fancc, Fastkd1, Gatd1, Ggt7, Hars2, Hemk1, Hemk2, Hsd17b1, Ift80, Jrk, Katnal2, Kin, L3mbtl1,
Lhx4, Lig4, Lrig2, Lrrc14, Lrrc37a, LTO1, Luc7l3, Metap1d, Mfsd8, Mphosph9, Mrpl53, Mrps25, Msantd2, Mss51, Mtrf1, Mtx3, N4bp2l2, Naa40, Nhlrc2, Nsd1, Nsun6, Nudt13, Nudt6, Nup42, Osgepl1,
Pan2, Pip4k2b, Pms1, Pogz, Poli, Pomt2, Ppp1r3e, Prox2, Prpf39, Ptcd2, Ptgr3, Pus7l, Rabl2, Rbm45, Rbm4b, Rpap2, Rwdd3, Setd4, Sirt5, Slc12a9, Slc13a4, Slc35e2, Slf2, Smarcad1, Spdye4a,
Spdye4b, Stk33, Stk36, Stx16, Supt7l, Tas2r108, Tbc1d24, Tceanc2, Tdrd6, Them4, Tia1, Tial1, Trim52, Trim65, Trmt10b, Tsc2, Ttc3, Tyw5, Ubap1l, Ube3b, Ubn2, Upf3a, Uqcc1, Usp40, Vmn1r2,
Vmn1r238, Vmn1r261, Vmn1r3, Vmn1r72, Vmn1r73, Vmn1r74, Vmn1r75, Vmn1r76, Vmn1r77, Vmn1r78, Vmn1r79, Vmn1r80, Vmn1r81, Vmn1r82, Vmn1r83, Vmn1r84, Vps45, Wdr59, Wdr6, Wdr83, Xpnpep3, Zfp11, Zfp14, Zfp169, Zfp182,
Zfp236, Zfp248, Zfp3, Zfp382, Zfp397, Zfp420, Zfp512, Zfp518a, Zfp59, Zfp60, Zfp606, Zfp607a, Zfp607b, Zfp62, Zfp623, Zfp626, Zfp638, Zfp78, Zfp850, Zfp879, Zfp974, Zfy1, Zfy2, Zmym1
